Organism: Mus musculus
Source: Enrichr library MGI Mammalian Phenotype 2017
Set type: genes associated with a phenotype

Genes (11):
Wnt10a, Runx2, Eda, Fam20a, Edaradd, Fam20c, Edar, Nectin1, Bcl11b, Lrp6, Ctnnb1

Gene set: MP:0006402 small molars
